Organism: Homo sapiens
Source: miEAA, GO Annotations indirect mature

microRNAs (458):
hsa-miR-93-5p, hsa-miR-6514-3p, hsa-miR-939-5p, hsa-miR-6739-5p, hsa-miR-192-5p, hsa-miR-140-5p, hsa-miR-623, hsa-miR-6781-5p, hsa-miR-133a-3p, hsa-miR-4659b-3p, hsa-miR-6884-5p, hsa-miR-6839-5p, hsa-miR-8068, hsa-miR-6842-3p, hsa-miR-641, hsa-miR-4722-5p, hsa-miR-3942-3p, hsa-miR-3713, hsa-miR-4710, hsa-miR-203b-5p, hsa-miR-7110-3p, hsa-miR-5587-5p, hsa-miR-98-5p, hsa-miR-3677-3p, hsa-miR-4292,
hsa-miR-223-5p, hsa-miR-335-5p, hsa-miR-1321, hsa-miR-302f, hsa-miR-4676-5p, hsa-miR-26b-5p, hsa-miR-335-3p, hsa-miR-3936, hsa-miR-3167, hsa-miR-150-5p, hsa-miR-4433a-3p, hsa-miR-6780a-3p, hsa-miR-8073, hsa-miR-423-5p, hsa-miR-526b-3p, hsa-miR-151a-3p, hsa-miR-519b-3p, hsa-miR-1976, hsa-miR-1183, hsa-miR-3194-3p, hsa-miR-501-5p, hsa-miR-5691, hsa-miR-181c-5p, hsa-miR-4653-5p, hsa-miR-324-5p,
hsa-miR-6718-5p, hsa-miR-6747-3p, hsa-miR-5690, hsa-miR-587, hsa-miR-1278, hsa-miR-6785-5p, hsa-miR-10a-5p, hsa-miR-6876-5p, hsa-miR-7-5p, hsa-miR-4707-3p, hsa-miR-6740-3p, hsa-miR-6769a-3p, hsa-miR-103a-3p, hsa-miR-6799-5p, hsa-miR-15b-5p, hsa-miR-21-5p, hsa-miR-6716-5p, hsa-miR-6815-3p, hsa-miR-6882-3p, hsa-miR-4308, hsa-miR-1-3p, hsa-miR-5187-3p, hsa-miR-1296-5p, hsa-miR-3197, hsa-miR-4278,
hsa-miR-500b-3p, hsa-miR-181a-2-3p, hsa-miR-1250-3p, hsa-miR-744-5p, hsa-miR-218-1-3p, hsa-miR-6858-3p, hsa-miR-26a-5p, hsa-miR-1-5p, hsa-miR-6165, hsa-miR-302b-3p, hsa-miR-3160-3p, hsa-miR-519d-3p, hsa-miR-940, hsa-miR-4476, hsa-miR-4258, hsa-miR-19b-2-5p, hsa-miR-324-3p, hsa-miR-1287-3p, hsa-miR-708-3p, hsa-miR-6738-5p, hsa-miR-1260a, hsa-miR-4310, hsa-miR-6745, hsa-miR-302a-3p, hsa-miR-30b-3p,
hsa-miR-6782-5p, hsa-miR-892a, hsa-miR-497-5p, hsa-miR-6758-5p, hsa-miR-340-3p, hsa-miR-211-5p, hsa-miR-5695, hsa-miR-665, hsa-miR-214-5p, hsa-miR-7151-3p, hsa-miR-877-3p, hsa-miR-122-5p, hsa-miR-20a-5p, hsa-miR-6811-3p, hsa-miR-4755-3p, hsa-miR-6814-5p, hsa-miR-4652-5p, hsa-miR-6808-5p, hsa-miR-4262, hsa-miR-4733-3p, hsa-miR-6847-3p, hsa-miR-4796-3p, hsa-miR-6885-3p, hsa-miR-5194, hsa-miR-6127,
hsa-miR-4519, hsa-miR-3976, hsa-miR-377-3p, hsa-miR-5698, hsa-miR-3912-5p, hsa-miR-128-2-5p, hsa-miR-218-5p, hsa-miR-543, hsa-miR-4786-3p, hsa-miR-302d-3p, hsa-miR-4465, hsa-miR-6867-5p, hsa-miR-4677-3p, hsa-miR-34a-5p, hsa-miR-204-5p, hsa-miR-4775, hsa-miR-106a-5p, hsa-miR-651-3p, hsa-miR-2909, hsa-miR-4765, hsa-miR-2278, hsa-miR-8055, hsa-miR-5706, hsa-miR-4646-3p, hsa-miR-4802-3p,
hsa-miR-942-3p, hsa-miR-3189-5p, hsa-miR-520c-3p, hsa-miR-3940-3p, hsa-miR-6778-3p, hsa-miR-6893-5p, hsa-miR-6734-5p, hsa-miR-19b-1-5p, hsa-miR-575, hsa-miR-129-5p, hsa-miR-6513-3p, hsa-miR-216b-3p, hsa-miR-3689b-3p, hsa-miR-205-5p, hsa-miR-6878-5p, hsa-miR-3184-5p, hsa-miR-4722-3p, hsa-miR-4797-5p, hsa-miR-4714-3p, hsa-miR-3621, hsa-miR-520d-3p, hsa-miR-127-3p, hsa-miR-508-5p, hsa-miR-5087, hsa-miR-4668-3p,
hsa-miR-6838-5p, hsa-miR-6856-5p, hsa-miR-4639-3p, hsa-miR-106b-5p, hsa-miR-3925-3p, hsa-miR-491-5p, hsa-miR-421, hsa-miR-1226-3p, hsa-miR-181b-5p, hsa-miR-574-5p, hsa-miR-6827-3p, hsa-miR-3125, hsa-miR-195-5p, hsa-miR-622, hsa-miR-3617-5p, hsa-miR-3135b, hsa-miR-371b-3p, hsa-miR-6883-5p, hsa-miR-3921, hsa-miR-514b-5p, hsa-miR-223-3p, hsa-miR-1538, hsa-miR-6794-3p, hsa-miR-190a-3p, hsa-miR-6879-3p,
hsa-miR-8485, hsa-miR-532-3p, hsa-miR-4756-5p, hsa-miR-378j, hsa-miR-155-5p, hsa-miR-7851-3p, hsa-miR-200c-3p, hsa-miR-4433b-3p, hsa-miR-132-3p, hsa-miR-4651, hsa-miR-296-3p, hsa-miR-4680-3p, hsa-miR-215-5p, hsa-miR-8077, hsa-miR-520e-3p, hsa-miR-4446-5p, hsa-miR-519a-3p, hsa-miR-3689c, hsa-miR-518c-5p, hsa-miR-663b, hsa-miR-8062, hsa-miR-6129, hsa-miR-7160-5p, hsa-miR-133b, hsa-miR-2277-5p,
hsa-miR-6733-3p, hsa-miR-4778-3p, hsa-miR-125a-3p, hsa-miR-6771-5p, hsa-miR-4745-3p, hsa-miR-4499, hsa-miR-7111-3p, hsa-miR-1827, hsa-miR-5011-5p, hsa-miR-141-3p, hsa-miR-3143, hsa-miR-6077, hsa-miR-302e, hsa-miR-1911-3p, hsa-miR-652-3p, hsa-miR-29b-3p, hsa-miR-5006-3p, hsa-miR-6500-3p, hsa-miR-6789-5p, hsa-miR-1914-3p, hsa-miR-7977, hsa-miR-200a-3p, hsa-miR-149-5p, hsa-miR-6499-3p, hsa-miR-4659a-3p,
hsa-miR-149-3p, hsa-miR-3916, hsa-miR-4663, hsa-miR-3978, hsa-miR-143-5p, hsa-miR-4655-3p, hsa-miR-3663-5p, hsa-miR-6130, hsa-miR-6887-3p, hsa-miR-124-3p, hsa-miR-513c-5p, hsa-miR-548ah-5p, hsa-miR-19a-5p, hsa-miR-219b-3p, hsa-miR-7856-5p, hsa-miR-4748, hsa-miR-4782-5p, hsa-miR-3150b-3p, hsa-miR-3680-3p, hsa-miR-6081, hsa-miR-6504-3p, hsa-miR-6873-5p, hsa-miR-619-5p, hsa-miR-6780a-5p, hsa-miR-877-5p,
hsa-miR-5687, hsa-miR-1285-5p, hsa-miR-3929, hsa-miR-30a-5p, hsa-miR-3664-5p, hsa-miR-302c-3p, hsa-miR-222-3p, hsa-miR-4712-3p, hsa-miR-4704-5p, hsa-miR-3133, hsa-miR-4427, hsa-miR-3614-5p, hsa-miR-4784, hsa-miR-615-3p, hsa-miR-6826-3p, hsa-miR-4727-3p, hsa-miR-373-3p, hsa-miR-3616-3p, hsa-miR-519c-3p, hsa-miR-6760-5p, hsa-miR-101-3p, hsa-miR-6761-5p, hsa-miR-25-5p, hsa-miR-485-5p, hsa-miR-520a-3p,
hsa-miR-320a-3p, hsa-miR-603, hsa-miR-608, hsa-miR-4478, hsa-miR-3144-5p, hsa-miR-23a-3p, hsa-miR-6838-3p, hsa-miR-20b-5p, hsa-miR-4448, hsa-miR-4289, hsa-miR-873-5p, hsa-miR-6783-5p, hsa-miR-181a-5p, hsa-miR-2355-3p, hsa-miR-4463, hsa-miR-890, hsa-miR-5787, hsa-miR-153-3p, hsa-miR-6810-5p, hsa-miR-1273h-5p, hsa-miR-135a-3p, hsa-miR-5699-5p, hsa-miR-4251, hsa-miR-670-5p, hsa-miR-4510,
hsa-miR-4646-5p, hsa-miR-6834-5p, hsa-miR-7157-5p, hsa-miR-490-3p, hsa-miR-876-5p, hsa-miR-6133, hsa-miR-676-3p, hsa-miR-1304-3p, hsa-miR-511-3p, hsa-miR-1306-3p, hsa-miR-1226-5p, hsa-miR-484, hsa-miR-8063, hsa-miR-6722-5p, hsa-miR-520b-3p, hsa-miR-372-3p, hsa-miR-7106-5p, hsa-miR-424-5p, hsa-miR-100-5p, hsa-miR-3659, hsa-miR-4668-5p, hsa-miR-520g-5p, hsa-miR-16-5p, hsa-miR-6765-5p, hsa-miR-5587-3p,
hsa-miR-6746-5p, hsa-miR-766-5p, hsa-miR-4271, hsa-miR-3652, hsa-miR-32-3p, hsa-miR-1304-5p, hsa-miR-107, hsa-miR-1253, hsa-miR-6881-3p, hsa-miR-8065, hsa-miR-3153, hsa-miR-4505, hsa-miR-6779-5p, hsa-miR-4725-5p, hsa-miR-3689a-3p, hsa-miR-4311, hsa-miR-5007-5p, hsa-miR-6784-5p, hsa-let-7b-5p, hsa-miR-1224-3p, hsa-miR-6795-3p, hsa-miR-1260b, hsa-miR-4477b, hsa-miR-6506-5p, hsa-miR-4329,
hsa-miR-429, hsa-miR-1297, hsa-miR-6758-3p, hsa-miR-3670, hsa-miR-4460, hsa-miR-212-5p, hsa-miR-29b-2-5p, hsa-miR-184, hsa-miR-4684-5p, hsa-miR-448, hsa-miR-4711-3p, hsa-miR-7152-3p, hsa-miR-6509-3p, hsa-miR-4768-3p, hsa-miR-4290, hsa-miR-4716-5p, hsa-miR-2355-5p, hsa-miR-6821-3p, hsa-miR-6733-5p, hsa-miR-4739, hsa-miR-4714-5p, hsa-miR-186-5p, hsa-miR-6805-3p, hsa-miR-504-3p, hsa-miR-4649-3p,
hsa-miR-3178, hsa-miR-15a-5p, hsa-miR-4279, hsa-miR-6090, hsa-miR-6817-3p, hsa-miR-5680, hsa-miR-3192-5p, hsa-miR-4464, hsa-miR-6791-5p, hsa-miR-3163, hsa-miR-6727-3p, hsa-miR-1343-5p, hsa-miR-215-3p, hsa-miR-204-3p, hsa-miR-200b-3p, hsa-miR-6859-5p, hsa-miR-1290, hsa-miR-221-5p, hsa-miR-3665, hsa-miR-3162-5p, hsa-miR-1236-5p, hsa-miR-4314, hsa-miR-3937, hsa-miR-671-5p, hsa-miR-5089-5p,
hsa-miR-4717-3p, hsa-miR-5581-3p, hsa-miR-6804-5p, hsa-miR-4758-3p, hsa-miR-3675-3p, hsa-miR-627-3p, hsa-miR-548c-3p, hsa-miR-6832-3p, hsa-miR-1825, hsa-miR-17-5p, hsa-miR-153-5p, hsa-miR-3191-3p, hsa-miR-363-5p, hsa-miR-3655, hsa-miR-6089, hsa-miR-455-3p, hsa-miR-192-3p, hsa-miR-3609, hsa-let-7d-5p, hsa-miR-500a-5p, hsa-miR-4455, hsa-miR-4430, hsa-miR-6773-3p, hsa-miR-4728-5p, hsa-miR-196a-5p,
hsa-miR-4755-5p, hsa-miR-6880-5p, hsa-miR-128-1-5p, hsa-miR-6824-5p, hsa-miR-3934-5p, hsa-miR-383-3p, hsa-miR-181d-5p, hsa-miR-6873-3p

microRNA set: cytoskeleton-dependent cytokinesis (GO:0061640)
